GO term: protoporphyrinogen oxidase activity, oxygen as acceptor
Species: Danio rerio
Database: Gene Ontology annotations
Description: Catalysis of the reaction: 3 O2 + protoporphyrinogen IX = 3 H2O2 + protoporphyrin IX.
Identifier: GO:0004729
Synonyms: oxygen-dependent protoporphyrinogen oxidase activity
Parent terms: is a oxidoreductase activity, acting on the CH-CH group of donors, oxygen as acceptor; is a protoporphyrinogen oxidase activity
Aspect: molecular function
Evidence codes: IEA electronic annotation

Genes annotated directly (1):
- ppox (protoporphyrinogen oxidase): enables, IEA
